daunorubicin CTD 00005752
Homo sapiens, Enrichr library DSigDB

Set type: genes related to a drug: targets, kinase assay hits, perturbation signatures and literature links
Resource: http://tanlab.ucdenver.edu/DSigDB/DSigDBv1.0/

Genes (146):
- ABCB1 (ATP binding cassette subfamily B member 1)
- ABCC1 (ATP binding cassette subfamily C member 1 (ABCC1 blood group))
- ABCC2 (ATP binding cassette subfamily C member 2)
- ABCG2 (ATP binding cassette subfamily G member 2 (JR blood group))
- ABL1 (ABL proto-oncogene 1, non-receptor tyrosine kinase)
- AGRN (agrin)
- AKR1A1 (aldo-keto reductase family 1 member A1)
- AKR1B1 (aldo-keto reductase family 1 member B)
- AKR1B10 (aldo-keto reductase family 1 member B10)
- AKR1C3 (aldo-keto reductase family 1 member C3)
- AKT1 (AKT serine/threonine kinase 1)
- ANO3 (anoctamin 3)
- ANXA2 (annexin A2)
- ANXA4 (annexin A4)
- APEX1 (apurinic/apyrimidinic endodeoxyribonuclease 1)
- AR (androgen receptor)
- ATM (ATM serine/threonine kinase)
- BARD1 (BRCA1 associated RING domain 1)
- BAX (BCL2 associated X, apoptosis regulator)
- BCL2 (BCL2 apoptosis regulator)
- BID (BH3 interacting domain death agonist)
- BIRC5 (baculoviral IAP repeat containing 5)
- BLM (BLM RecQ like helicase)
- CAB39 (calcium binding protein 39)
- CACNA1S (calcium voltage-gated channel subunit alpha1 S)
- CASP3 (caspase 3)
- CASP8 (caspase 8)
- CAT (catalase)
- CBFB (core-binding factor subunit beta)
- CBR1 (carbonyl reductase 1)
- CBR3 (carbonyl reductase 3)
- CCL2 (C-C motif chemokine ligand 2)
- CCL4 (C-C motif chemokine ligand 4)
- CCND3 (cyclin D3)
- CCNE1 (cyclin E1)
- CCNG2 (cyclin G2)
- CDC25A (cell division cycle 25A)
- CDH13 (cadherin 13)
- CDKN1A (cyclin dependent kinase inhibitor 1A)
- CDKN2A (cyclin dependent kinase inhibitor 2A)
- CDKN2B (cyclin dependent kinase inhibitor 2B)
- CEACAM1 (CEA cell adhesion molecule 1)
- CEBPZ (CCAAT enhancer binding protein zeta)
- CLK2 (CDC like kinase 2)
- CLYBL (citramalyl-CoA lyase)
- CMC2 (C-X9-C motif containing 2)
- CMIP (c-Maf inducing protein)
- CWC27 (CWC27 spliceosome associated cyclophilin)
- CXCL8 (C-X-C motif chemokine ligand 8)
- CYP19A1 (cytochrome P450 family 19 subfamily A member 1)
- CYP1A2 (cytochrome P450 family 1 subfamily A member 2)
- CYP1B1 (cytochrome P450 family 1 subfamily B member 1)
- DFFA (DNA fragmentation factor subunit alpha)
- E2F5 (E2F transcription factor 5)
- EGF (epidermal growth factor)
- EHMT2 (euchromatic histone lysine methyltransferase 2)
- EI24 (EI24 autophagy associated transmembrane protein)
- EIF4EBP1 (eukaryotic translation initiation factor 4E binding protein 1)
- EPM2AIP1 (EPM2A interacting protein 1)
- ESR1 (estrogen receptor 1)
- F3 (coagulation factor III, tissue factor)
- FDXR (ferredoxin reductase)
- GAPT (GRB2 binding adaptor protein, transmembrane)
- GNAI1 (G protein subunit alpha i1)
- GPC5 (glypican 5)
- GSTM1 (glutathione S-transferase mu 1)
- HDAC6 (histone deacetylase 6)
- HNRNPD (heterogeneous nuclear ribonucleoprotein D)
- HTT (huntingtin)
- IKBKE (inhibitor of nuclear factor kappa B kinase subunit epsilon)
- IL6R (interleukin 6 receptor)
- ILKAP (ILK associated serine/threonine phosphatase)
- INPP4B (inositol polyphosphate-4-phosphatase type II B)
- KDM4E (lysine demethylase 4E)
- KIF1A (kinesin family member 1A)
- LSAMP (limbic system associated membrane protein)
- LUZP2 (leucine zipper protein 2)
- MAP1B (microtubule associated protein 1B)
- MAP2K3 (mitogen-activated protein kinase kinase 3)
- MAP3K5 (mitogen-activated protein kinase kinase kinase 5)
- MAPT (microtubule associated protein tau)
- MDM4 (MDM4 regulator of p53)
- MIR21 (microRNA 21)
- MTOR (mechanistic target of rapamycin kinase)
- NCK2 (NCK adaptor protein 2)
- NGEF (neuronal guanine nucleotide exchange factor)
- NPC1 (NPC intracellular cholesterol transporter 1)
- NPPB (natriuretic peptide B)
- NQO1 (NAD(P)H quinone dehydrogenase 1)
- NR1H4 (nuclear receptor subfamily 1 group H member 4)
- NR3C1 (nuclear receptor subfamily 3 group C member 1)
- NRAS (NRAS proto-oncogene, GTPase)
- PARP1 (poly(ADP-ribose) polymerase 1)
- PIK3R1 (phosphoinositide-3-kinase regulatory subunit 1)
- PLAT (plasminogen activator, tissue type)
- PLK3 (polo like kinase 3)
- POLK (DNA polymerase kappa)
- PPARD (peroxisome proliferator activated receptor delta)
- PPARG (peroxisome proliferator activated receptor gamma)
- PPP1R13L (protein phosphatase 1 regulatory subunit 13 like)
- PRC1 (protein regulator of cytokinesis 1)
- PRKCD (protein kinase C delta)
- PRKCZ (protein kinase C zeta)
- PSME2P3 (proteasome activator subunit 2 pseudogene 3)
- PTEN (phosphatase and tensin homolog)
- RANBP17 (RAN binding protein 17)
- RB1 (RB transcriptional corepressor 1)
- RBBP5 (RB binding protein 5, histone lysine methyltransferase complex subunit)
- RBBP6 (RB binding protein 6, ubiquitin ligase)
- RECQL (RecQ like helicase)
- RELA (RELA proto-oncogene, NF-kB subunit)
- RGS12 (regulator of G protein signaling 12)
- RPS6KB1 (ribosomal protein S6 kinase B1)
- RUNX1 (RUNX family transcription factor 1)
- SDC1 (syndecan 1)
- SERPINE1 (serpin family E member 1)
- SLC22A16 (solute carrier family 22 member 16)
- SLIT3 (slit guidance ligand 3)
- SMPD1 (sphingomyelin phosphodiesterase 1)
- SMPD3 (sphingomyelin phosphodiesterase 3)
- SNW1 (SNW domain containing 1)
- SP110 (SP110 nuclear body protein)
- SP3 (Sp3 transcription factor)
- SPMIP2 (sperm microtubule inner protein 2)
- STK33 (serine/threonine kinase 33)
- TAGLN3 (transgelin 3)
- TAP1 (transporter 1, ATP binding cassette subfamily B member)
- TAP2 (transporter 2, ATP binding cassette subfamily B member)
- TAX1BP3 (Tax1 binding protein 3)
- TDP1 (tyrosyl-DNA phosphodiesterase 1)
- THRB (thyroid hormone receptor beta)
- TM4SF20 (transmembrane 4 L six family member 20)
- TNFRSF10A (TNF receptor superfamily member 10a)
- TNFRSF10B (TNF receptor superfamily member 10b)
- TNFSF10 (TNF superfamily member 10)
- TNFSF9 (TNF superfamily member 9)
- TOP1 (DNA topoisomerase I)
- TOP2A (DNA topoisomerase II alpha)
- TP53 (tumor protein p53)
- TP53I3 (tumor protein p53 inducible protein 3)
- TP53TG1 (TP53 target 1)
- TYMS (thymidylate synthetase)
- USP1 (ubiquitin specific peptidase 1)
- VDR (vitamin D receptor)
- VEGFA (vascular endothelial growth factor A)
- ZBTB20 (zinc finger and BTB domain containing 20)
